# acantholysis

Organism: Homo sapiens
Source: Harmonizome dataset GeneRIF Biological Term Annotations
Set type: biological term
Association: gene-biological term associations from literature-supported statements describing functions of genes
Measurement: association by literature curation

The loss of intercellular connections, such as desmosomes, resulting in loss of cohesion between keratinocytes. (Human Phenotype Ontology, HP_0100792)

Genes (10):
- CHRM1 (cholinergic receptor muscarinic 1)
- CHRNA7 (cholinergic receptor nicotinic alpha 7 subunit)
- EGFR (epidermal growth factor receptor)
- FASLG (Fas ligand)
- IL1A (interleukin 1 alpha)
- KRT5 (keratin 5)
- MAPK14 (mitogen-activated protein kinase 14)
- MMP9 (matrix metallopeptidase 9)
- PLAU (plasminogen activator, urokinase)
- TNF (tumor necrosis factor)
